# regulation of postsynaptic membrane neurotransmitter receptor levels

Organism: Bos taurus
Source: Gene Ontology annotations
Aspect: biological process
Evidence codes: IBA biological aspect of ancestor; IEA electronic annotation

Any process that regulates the the local concentration of neurotransmitter receptor at the postsynaptic membrane.

Genes annotated directly (1):
- NSG2 (neuronal vesicle trafficking associated 2): involved in, IBA

Genes annotated directly: involved in, IEA (7):
- SST (somatostatin)
- CPT1C (carnitine palmitoyltransferase 1C)
- RAP2A (RAP2A, member of RAS oncogene family)
- GRID2 (glutamate ionotropic receptor delta type subunit 2)
- EPS8 (EGFR pathway substrate 8, signaling adaptor)
- ALS2 (alsin Rho guanine nucleotide exchange factor ALS2)
- TFRC (transferrin receptor)

Further genes annotated to more specific terms (30):
RAPSN, C1QL2, C1QL3, LHFPL4, RAB8A, RAB11A, CACNG4, ERBIN, VWC2, NSG1, CACNG7, SACM1L, MYO6, AP2B1, DLG2, SHISA6, NETO2, LRRC7, ERBB2, AP3M1, CACNG5, DLG4, CNIH3, CACNG3, SCRIB,
CACNG8, AP2M1, STX3, GRIP2, NETO1

Identifier: GO:0099072
Parent terms: is a regulation of biological quality
Child terms with annotated genes: postsynaptic neurotransmitter receptor internalization (4); exocytic insertion of neurotransmitter receptor to postsynaptic membrane (2); neurotransmitter receptor transport to postsynaptic membrane (9); postsynaptic neurotransmitter receptor diffusion trapping (6); neurotransmitter receptor localization to postsynaptic specialization membrane (13)
